negative regulation of isotype switching
Canis lupus familiaris, Gene Ontology annotations

Any process that stops, prevents, or reduces the frequency, rate or extent of isotype switching.

Identifier: GO:0045829
Synonyms: down regulation of isotype switching; down-regulation of isotype switching; downregulation of isotype switching; negative regulation of class switch recombination; negative regulation of class switching; negative regulation of isotype switch recombination
Parent terms: is a negative regulation of immunoglobulin production; is a negative regulation of immunoglobulin mediated immune response; is a regulation of isotype switching; is a negative regulation of DNA recombination; is a negative regulation of B cell activation; is a negative regulation of developmental process
Regulates: negatively regulates isotype switching
Aspect: biological process
Evidence codes: IEA electronic annotation

Genes annotated directly (1):
- PARP3 (poly(ADP-ribose) polymerase family member 3): involved in, IEA
